Organism: Homo sapiens
Source: ChEA3 tissue library, ovary
Content: genes co-expressed with the factor in samples of this tissue

Co-expressed genes (300):
DCUN1D1, TBL1XR1, ZNF148, STK17B, KLHL24, TMEM33, CXADR, MIER1, MYNN, LIN7C, HBP1, GPBP1L1, SLC30A7, ZNF644, RO60, PPP1CB, ZNF680, ARPC5, PCMTD1, AFTPH, PCNP, CACUL1, MRPL42, ZNF292, MFN1,
PTEN, ZBTB44, AHR, PLLP, SGPL1, NRSN1, TOR1AIP2, ZMYM2, CREB1, TMEM59, FAM204A, PLCG2, PIK3CA, ENPP4, MAGT1, ZBTB41, MOB1A, MORC3, PPEF2, DPY19L4, REST, VCPIP1, FNIP1, SINHCAF, PDCD10,
RBBP4, SACK1A, FRMD4B, OXR1, LMBRD1, CAPZA2, ZNF322, PRKCI, ALG10B, DSG2, LIMS1, ZNF451, ELF1, IL1RAP, IRF2BP2, ZDHHC20, ATL2, SPAST, ZNF107, ZNF626, PHIP, RICTOR, ZNF708, ARID5B, ZBTB10,
RASSF9, CCNT2, CEP70, ARL5A, XIAP, TM9SF2, FOXN2, MGAT4A, ZNF800, ZBTB33, ZNF701, CDC42, PHC3, NPAT, ADAM17, ZNF93, PCMTD2, PATJ, TIA1, STAG2, TMEM50B, ITCH, PGM2L1, NAALADL2, RBM7,
PPP4R2, KCTD12, SHOC2, NCK1, RNF19A, RBPJ, SDHD, CMTM6, TMEM106B, ARFIP1, AZIN1, OMA1, ZMPSTE24, SENP5, RLF, SFT2D2, BROX, CD46, TP53INP1, EPC1, LAMP2, ATF7IP, TSC22D1, HIPK3, NDUFB1,
ZNF518A, GABPA, ADNP, PEX13, EDEM3, ZNF770, MAP9, ZNF254, RIF1, FBXL3, BIRC6, CD164, SP3, ZNF33A, UBXN2B, MARCHF7, C5orf15, STXBP3, SCAF11, ARL6IP5, TMEM67, LAMTOR3, DDX6, ADD3, SSR1,
ACVR2A, RNF138, RIN2, SH3YL1, ARMC8, ZNF138, BMPR2, SLC30A6, ZNF250, ABI1, ST8SIA4, PIGC, ZNF354B, SLC33A1, CTNNB1, PUM1, EIF2AK2, PAN3, IFNAR1, OSBPL10, SLC35A5, SRP9, TMEM230, SERP1, MEAF6,
MTPAP, PAFAH1B2, SNX16, DIPK2A, FASTKD2, KATNBL1, FYTTD1, ELF2, ARID2, SIX4, FRS2, CFI, SLPI, SENP7, B2M, STK38L, TBC1D15, NMI, GORAB, COPB2, LUM, SPTY2D1, BCL10, TES, LPP,
SUCO, DENND1B, PGGT1B, CRIPT, APOLD1, TMED2, ATP6AP2, CREBRF, TMEM165, SUGT1, WDFY1, LRRC75A, CALM2, ZMYM6, RNF13, USP15, STAM2, MPZL2, ARRDC3, CTDSPL2, SF3B1, PTBP2, ATP6V1A, IKZF5, ARHGAP5,
SEC22B, THADA, ATP6V1G1, FNDC3B, H3-3A, GALNT3, ZNF506, UFL1, ZNF16, SUB1, ZMYM4, AC005086.3, CUL5, ZNF253, TMED10, B3GNT2, TANK, CD9, ELMOD2, TRIM59, SYPL1, IGF1, KLHL27, CEPT1, GLUL,
PARP14, KANSL1L, RP11-705C15.2, ZNF146, MLF1, FCHO2, PPIP5K2, RP11-277I20.2, PHF20L1, MAN1A2, ACAP2, WDR48, MBNL1, ZC3H11A, SULF1, PPP1R2, GOLM2, ATM, PLSCR1, AKAP9, ZNF880, GPBP1, YPEL5, FHIP2A, PLXDC2,
STK3, EMC2, FPGT, RAB2A, GDAP2, DOK5, SEC22A, KB-1562D12.2, ELF3, TRMT10C, MOB4, IFITM1, SCP2, ZFR, ABHD16A, PPP4R3B, RP11-182I10.2, PARD6B, CPNE3, HSPE1P13, PBRM1, GXYLT2, MTND2P2, EFCAB14, FNBP1L

Transcription factor: SKIL (SKI like proto-oncogene)
